Organism: Xenopus tropicalis
Source: Alliance of Genome Resources disease annotations
Evidence codes: IEA electronic annotation

Associated genes (4):
- gsn (gelsolin): marker via orthology, IEA based on GSN (Hsa)
- vcam1 (vascular cell adhesion molecule 1): marker via orthology, IEA based on VCAM1 (Hsa)
- LOC100494743 (intercellular adhesion molecule 5): marker via orthology, IEA based on ICAM1 (Hsa)
- LOC100494903 (intercellular adhesion molecule 5): marker via orthology, IEA based on ICAM1 (Hsa)

Disease: rheumatic myocarditis
Identifier: DOID:8481
Synonyms: active rheumatic fever with myocarditis; acute rheumatic carditis; acute rheumatic myocarditis; Rheumatic degeneration of myocardium; rheumatic fever with myocarditis; rheumatoid myocarditis
Parent terms: is a rheumatic heart disease; is a bacterial infectious disease; is a myocarditis
